CNTN5 (Homo sapiens): relations recorded in curated interaction databases

CNTN5 interacts with ACAD11 (IntAct/BioGRID) [PMID 28514442, 33961781]; APLP1 (IntAct) [PMID 18272596]; MYC (IntAct) [PMID 21150319].